TRAF3IP1
Homo sapiens, Harmonizome dataset Pathway Commons Protein-Protein Interactions

TNF receptor-associated factor 3 interacting protein 1.  (NCBI Entrez Gene Database, 26146)

Link: http://www.ncbi.nlm.nih.gov/gene/26146
Set type: interacting protein
Association: protein-protein associations from low-throughput or high-throughput protein-protein interaction data
Measurement: association by data aggregation

Genes (75):
- WAC (WW domain containing adaptor with coiled-coil)
- PGK1 (phosphoglycerate kinase 1)
- PKM (pyruvate kinase M1/2)
- ACTC1 (actin alpha cardiac muscle 1)
- MYH9 (myosin heavy chain 9)
- CDC5L (cell division cycle 5 like)
- DISC1 (DISC1 scaffold protein)
- AHCY (adenosylhomocysteinase)
- ACTN4 (actinin alpha 4)
- HSPA1L (heat shock protein family A (Hsp70) member 1 like)
- SMC4 (structural maintenance of chromosomes 4)
- EXOC1 (exocyst complex component 1)
- HSPA9 (heat shock protein family A (Hsp70) member 9)
- IL13RA1 (interleukin 13 receptor subunit alpha 1)
- PHB1 (prohibitin 1)
- TRAK1 (trafficking kinesin protein 1)
- TRAP1 (TNF receptor associated protein 1)
- IMMT (inner membrane mitochondrial protein)
- FGFR1OP2 (FGFR1 oncogene partner 2)
- HSPA8 (heat shock protein family A (Hsp70) member 8)
- TAF10 (TATA-box binding protein associated factor 10)
- KRT10 (keratin 10)
- RACGAP1 (Rac GTPase activating protein 1)
- TUBB2B (tubulin beta 2B class IIb)
- PAWR (pro-apoptotic WT1 regulator)
- MAP1A (microtubule associated protein 1A)
- OLFM1 (olfactomedin 1)
- SNX6 (sorting nexin 6)
- CCAR1 (cell division cycle and apoptosis regulator 1)
- SMC3 (structural maintenance of chromosomes 3)
- KANSL1 (KAT8 regulatory NSL complex subunit 1)
- EEF1A1 (eukaryotic translation elongation factor 1 alpha 1)
- RPL24 (ribosomal protein L24)
- HSPA1B (heat shock protein family A (Hsp70) member 1B)
- SPTBN1 (spectrin beta, non-erythrocytic 1)
- TRAF3 (TNF receptor associated factor 3)
- ACTB (actin beta)
- APP (amyloid beta precursor protein)
- S100A8 (S100 calcium binding protein A8)
- RPL7 (ribosomal protein L7)
- ACTN1 (actinin alpha 1)
- PPP1R13B (protein phosphatase 1 regulatory subunit 13B)
- PHGDH (phosphoglycerate dehydrogenase)
- HSP90AB1 (heat shock protein 90 alpha family class B member 1)
- TAB2 (TGF-beta activated kinase 1 (MAP3K7) binding protein 2)
- MAPRE2 (microtubule associated protein RP/EB family member 2)
- DMD (dystrophin)
- ACTG1 (actin gamma 1)
- ACTA1 (actin alpha 1, skeletal muscle)
- DTNBP1 (dystrobrevin binding protein 1)
- MACF1 (microtubule actin crosslinking factor 1)
- KIF5A (kinesin family member 5A)
- MICAL3 (microtubule associated monooxygenase, calponin and LIM domain containing 3)
- CD2AP (CD2 associated protein)
- SHCBP1 (SHC binding and spindle associated 1)
- IFT20 (intraflagellar transport 20)
- KRT9 (keratin 9)
- DST (dystonin)
- MAP4 (microtubule associated protein 4)
- TRAF6 (TNF receptor associated factor 6)
- NRF1 (nuclear respiratory factor 1)
- CKB (creatine kinase B)
- TUBB (tubulin beta class I)
- FRMD4A (FERM domain containing 4A)
- ABI2 (abl interactor 2)
- CCNA2 (cyclin A2)
- SNAP91 (synaptosome associated protein 91)
- TUBB2A (tubulin beta 2A class IIa)
- SFR1 (SWI5 dependent homologous recombination repair protein 1)
- HSPA6 (heat shock protein family A (Hsp70) member 6)
- SMC2 (structural maintenance of chromosomes 2)
- HSP90AA1 (heat shock protein 90 alpha family class A member 1)
- GOLGA4 (golgin A4)
- CCDC93 (CCC complex scaffolding subunit CCDC93)
- KIF23 (kinesin family member 23)
